Set: ETV1
Species: Homo sapiens
Database: Harmonizome dataset Pathway Commons Protein-Protein Interactions
Description: ets variant 1. This gene encodes a member of the ETS (E twenty-six) family of transcription factors. The ETS proteins regulate many target genes that modulate biological processes like cell growth, angiogenesis, migration, proliferation and differentiation. All ETS proteins contain an ETS DNA-binding domain that binds to DNA sequences containing the consensus 5'-CGGA[AT]-3'. The protein encoded by this gene contains a conserved short acidic transactivation domain (TAD) in the N-terminal region, in addition to the ETS DNA-binding domain in the C-terminal region. This gene is involved in chromosomal translocations, which result in multiple fusion proteins including EWS-ETV1 in Erwing sarcoma and at least 10 ETV1 partners (see PMID: 19657377, Table 1) in prostate cancer. In addition to chromosomal rearrangement, this gene is overexpressed in prostate cancer, melanoma and gastrointestinal stromal tumor. Multiple alternatively spliced transcript variants encoding different isoforms have been identified. [provided by RefSeq, Aug 2011] (NCBI Entrez Gene Database, 2115)
Link: http://www.ncbi.nlm.nih.gov/gene/2115
Set type: interacting protein
Association: protein-protein associations from low-throughput or high-throughput protein-protein interaction data
Measurement: association by data aggregation

Genes (25):
PRKACA, MAPK8, XRCC6, MAPKAPK2, SPI1, MAPK14, NSMCE2, CCND3, NCOA3, KCNA2, EP300, RPS6KA5, SUMO1, ERG, MAPK11, XRCC5, KAT2B, COP1, PRKDC, MAPK3, RPS27A, PSEN1, PARP1, RPS6KA1, UBC
